# regulation of striated muscle cell apoptotic process

Organism: Homo sapiens
Source: Harmonizome dataset GO Biological Process Annotations
Set type: biological process
Association: gene-biological process associations from curated gene annotations
Measurement: association by literature curation

Any process that modulates the rate or extent of striated muscle cell apoptotic process, a form of programmed cell death induced by external or internal signals that trigger the activity of proteolytic caspases whose actions dismantle a striated muscle cell and result in its death. (Gene Ontology, GO_0010662)

Genes (16):
BAG3 BMP7 CAMK2A CXCR2 FNDC1 HAND2 HEY2 HMGCR ILK LTK MYOCD NKX2-5 PDPK1 SFRP2 TIGAR TP53

Link: http://amigo.geneontology.org/amigo/term/GO:0010662
